Organism: Sus scrofa
Source: Gene Ontology annotations
Aspect: biological process
Evidence codes: IBA biological aspect of ancestor; IEA electronic annotation

Genes annotated directly (3):
- ITGB1 (integrin subunit beta 1): involved in, IEA
- MYO9B (myosin IXB): involved in, IBA
- SNX1 (sorting nexin 1): involved in, IEA

GO term: lamellipodium morphogenesis
A process that is carried out at the cellular level and in which the structure of a lamellipodium is organized.
Identifier: GO:0072673
Parent terms: is a lamellipodium organization; is a plasma membrane bounded cell projection morphogenesis
